MP_ABNORMAL_NASAL_BRIDGE_MORPHOLOGY
Mus musculus, MSigDB 2026.2.Mm, Mammalian Phenotype Ontology

any structural anomaly of the saddle-shaped area that includes the nasal root and the lateral aspects of the nose; it lies between the glabella and the inferior boundary of the nasal bone, and extends laterally to the inner canthi

Exact source: MP:0030033

Members (9):
Memo1 Tbx15 Hras Crebbp Idua Alx1 Gnptab Gtf2i Ptpn11
